Organism: Homo sapiens
Source: CellMarker 2.0
Tissue: Undefined
Condition: normal

Marker genes (17):
- CD19 (CD19 molecule): company (PMID ); experiment (PMID 35432306)
- CD27 (CD27 molecule): company (PMID )
- CD38 (CD38 molecule): company (PMID ); experiment (PMID 35432306)
- CD79A (CD79a molecule): experiment (PMID 34587478)
- CD79B (CD79b molecule): experiment (PMID 34587478)
- CD81 (CD81 molecule): company (PMID )
- CD9 (CD9 molecule): company (PMID )
- CXCR4 (C-X-C motif chemokine receptor 4): reported as CD184; company (PMID )
- IRF4 (interferon regulatory factor 4): company (PMID )
- MS4A1 (membrane spanning 4-domains A1): reported as CD20; company (PMID )
- PECAM1 (platelet and endothelial cell adhesion molecule 1): reported as CD31; company (PMID )
- PRDM1 (PR/SET domain 1): reported as BLIMP1; company (PMID )
- PTPRC (protein tyrosine phosphatase receptor type C): reported as CD45; experiment (PMID 35432306)
- SDC1 (syndecan 1): reported as CD138; company (PMID ); experiment (PMID 24689045)
- TNFRSF17 (TNF receptor superfamily member 17): reported as CD269; company (PMID )
- TNFSF4 (TNF superfamily member 4): reported as CD252; company (PMID )
- XBP1 (X-box binding protein 1): company (PMID ); experiment (PMID 34587478)

Cell type: Plasma cell, Undefined
Cell Ontology: CL:0000786
Papers: Flow cytometry assessment of in vitro generated CD138+ human plasma cells. BioMed research international 2014 (PMID 24689045) | Single-cell analysis of COVID-19, sepsis, and HIV infection reveals hyperinflammatory and immunosuppressive signatures in monocytes. Cell reports 2021 (PMID 34587478) | The Role of the Crosstalk Between Gut Microbiota and Immune Cells in the Pathogenesis and Treatment of Multiple Myeloma. Frontiers in immunology 2022 (PMID 35432306)
